phosphatidylinositol 3-phosphate levels reduced WBPhenotype:0002349
Caenorhabditis elegans, WormEnrichr library Phenotypes WormBase 2018

Set type: genes associated with a phenotype

Genes (12):
- epg-5 (Ectopic P granules protein 5)
- vps-34 (Phosphatidylinositol 3-kinase catalytic subunit type 3)
- bec-1 (Beclin homolog)
- T19E7.24 (ncRNA)
- lgg-1 (Protein lgg-1)
- epg-6 (Ectopic P granules protein 6)
- atg-18 (Autophagy-related protein 18)
- piki-1 (Phosphatidylinositol 3-kinase piki-1)
- atg-13 (Autophagy-related protein 13 homolog)
- atg-7 (Ubiquitin-like modifier-activating enzyme ATG7)
- atg-3 (Ubiquitin-like-conjugating enzyme ATG3)
- epg-8 (MRG domain-containing protein)
